IGSF9B (Homo sapiens): relations recorded in MSigDB transcription factor motif sets

IGSF9B has its expression controlled by DBP; DDIT3; FOXI1; FOXJ1; MEF2A; NFIL3; POU1F1; TBP; ZEB1.